ErbB-4 class receptor binding (GO:1990631)
Mus musculus, miEAA, GO Annotations indirect mature

microRNAs (35):
mmu-miR-804 mmu-miR-24-3p mmu-miR-706 mmu-miR-5120 mmu-miR-3058-5p mmu-miR-759 mmu-miR-295-3p mmu-miR-3060-3p mmu-miR-195a-5p mmu-miR-3089-5p mmu-miR-15a-5p mmu-miR-3102-3p mmu-miR-3087-3p mmu-miR-1195 mmu-miR-665-3p mmu-miR-709 mmu-miR-129-5p mmu-miR-3073a-5p mmu-miR-15b-5p mmu-miR-497a-5p mmu-miR-294-3p mmu-miR-291a-3p mmu-miR-302d-3p mmu-miR-1907 mmu-miR-16-5p
mmu-miR-343 mmu-miR-3470b mmu-miR-503-5p mmu-miR-3082-5p mmu-miR-322-5p mmu-miR-129-1-3p mmu-miR-129-2-3p mmu-miR-302b-3p mmu-miR-668-3p mmu-miR-302a-3p
